Organism: Homo sapiens
Source: Orphanet rare diseases and associated genes

Associated genes (18):
- BAZ1B (bromodomain adjacent to zinc finger domain 1B): role in the phenotype, PMID:20301427
- BUD23 (BUD23 rRNA methyltransferase and ribosome maturation factor): role in the phenotype, PMID:11978965
- CLIP2 (CAP-Gly domain containing linker protein 2): role in the phenotype, PMID:20301427
- DNAJC30 (DnaJ heat shock protein family (Hsp40) member C30): candidate gene tested, (not yet assessed)
- EIF4H (eukaryotic translation initiation factor 4H): role in the phenotype, PMID:8812460
- ELN (elastin): role in the phenotype, PMID:20301427
- FKBP6 (FKBP prolyl isomerase family member 6 (inactive)): role in the phenotype, PMID:9782077
- GTF2I (general transcription factor IIi): role in the phenotype, PMID:20301427
- GTF2IRD1 (GTF2I repeat domain containing 1): role in the phenotype, PMID:20301427
- GTF2IRD2 (GTF2I repeat domain containing 2): role in the phenotype, PMID:15243160
- LIMK1 (LIM domain kinase 1): role in the phenotype, PMID:20301427
- METTL27 (methyltransferase like 27): role in the phenotype, PMID:18398435
- NCF1 (neutrophil cytosolic factor 1): role in the phenotype, PMID:9311751
- RFC2 (replication factor C subunit 2): candidate gene tested, PMID:20301427
- STX1A (syntaxin 1A): role in the phenotype, PMID:9311751
- TBL2 (transducin beta like 2): role in the phenotype, PMID:20301427
- TMEM270 (transmembrane protein 270): role in the phenotype, PMID:18398435
- VPS37D (VPS37D subunit of ESCRT-I): role in the phenotype, PMID:19897463

Disease: Williams syndrome
A rare genetic multisystemic neurodevelopmental disorder characterized by a distinct facial appearance, cardiac anomalies (most frequently supravalvular aortic stenosis), cognitive and developmental abnormalities, and connective tissue abnormalities (e.g., joint laxity). Facial dysmorphism is characterized by a broad forehead, bitemporal narrowing, periorbital fullness, stellate and/or lacy iris pattern, short upturned nose with bulbous tip, long philtrum, wide mouth, full lips and mild micrognathia.
Identifier: ORPHA:904
Parent terms: is a Rare syndrome with cardiac malformations; is a Syndromic craniosynostosis; is a Syndromic epicanthus; is a Malformation syndrome with short stature; is a Partial deletion of the long arm of chromosome 7 syndrome; is a Multiple congenital anomalies/dysmorphic syndrome-intellectual disability; is a Motor stereotypies; is a Genetic multiple congenital anomalies/dysmorphic syndrome-intellectual disability; is a Rare genetic cause of hypertension; is a Genetic malformation syndrome with short stature; is a Rare neurologic disease with psychiatric involvement; is a Rare disorder potentially indicated for kidney transplant
